Signature: Leukemia_Krivtsov06_50genes
Species: Homo sapiens
Database: GeneSigDB
Description: Figure 3: The self-renewal-associated signature is found in human MLL-rearranged AML and activated as a hierarchy of gene expression
Tissue: Leukemia
Study organism: Human
Platform: affy_Mouse430_2
Source paper: PMID 16862118, Figure31

Genes (32):
- ACTB (actin beta)
- ALDH3A2 (aldehyde dehydrogenase 3 family member A2)
- ANXA5 (annexin A5)
- CAMK1 (calcium/calmodulin dependent protein kinase I)
- CAPG (capping actin protein, gelsolin like)
- CD37 (CD37 molecule)
- GSTK1 (glutathione S-transferase kappa 1)
- HCLS1 (hematopoietic cell-specific Lyn substrate 1)
- HOXA10 (homeobox A10)
- HOXA5 (homeobox A5)
- HOXA9 (homeobox A9)
- IGF2R (insulin like growth factor 2 receptor)
- IL10RB (interleukin 10 receptor subunit beta)
- ING3 (inhibitor of growth family member 3)
- JMJD1C (jumonji domain containing 1C)
- LAPTM5 (lysosomal protein transmembrane 5)
- LCP1 (lymphocyte cytosolic protein 1)
- LCP2 (lymphocyte cytosolic protein 2)
- LST1 (leukocyte specific transcript 1)
- MEF2C (myocyte enhancer factor 2C)
- MEIS1 (Meis homeobox 1)
- PBX3 (PBX homeobox 3)
- PHYH (phytanoyl-CoA 2-hydroxylase)
- PLD3 (phospholipase D family member 3)
- PPFIBP2 (PPFIB scaffold protein 2)
- RAB29 (RAB29, member RAS oncogene family)
- SIPA1 (signal-induced proliferation-associated 1)
- SLC25A11 (solute carrier family 25 member 11)
- STK10 (serine/threonine kinase 10)
- TDRD7 (tudor domain containing 7)
- TK2 (thymidine kinase 2)
- WDR1 (WD repeat domain 1)
